Organism: Homo sapiens
Source: Enrichr library Rare Diseases GeneRIF ARCHS4 Predictions
Set type: genes associated with a disease
Resource: https://www.ncbi.nlm.nih.gov/gene/about-generif

Genes (200):
ABL1 ACIN1 ACTN1 ACTN4 AFAP1 AFF4 AHNAK AKT1 AMOTL1 ANKRD52 AP2B1 AP3D1 ARHGAP35 ARHGEF11 ARHGEF2 ASXL1 ATP2B4 ATXN2L ATXN7L3 BAG6 BCL9L BLTP2 CAPRIN1 CARM1 CCAR2
CDC42BPB CHD3 CHD4 CHPF2 CIC CKAP5 CLIC4 CLTC CMTR1 CNOT1 COPA CPSF7 CRTAP CTNNA1 CYTH3 DDB1 DDX17 DDX42 DIDO1 DVL3 DYNC1H1 EEF2 EIF3B EIF4G1 EP400
ERF EVC EXOC7 FAM168B FKBP10 FLII FLNA FUBP3 GANAB GATAD2A GBF1 GCN1 GNB1 GPR107 GTF2I GTF3C1 HCFC1 HDLBP HERC2 HMGXB3 HNRNPL HNRNPU HNRNPUL1 HTT HUWE1
IGF2R ILF3 INCENP INPPL1 INTS1 IPO7 KDM2A KDM3B KDM5C KHSRP KIRREL1 KPNB1 LAMB2 LAMC1 LARP1 LDB1 LMNB1 LMNB2 LRP1 LRRC59 MACF1 MAP4 MCM3AP MPRIP MTCL2
MTOR MYH9 MYO1C NACC1 NCOR2 NDST1 NFE2L1 NOP9 NOTCH2 NPLOC4 NSD1 NUFIP2 NUMA1 NUP153 NUP205 NUP98 PANK3 PBX2 PHRF1 PICALM PIEZO1 PIP5K1A PLCG1 PLXNA1 POLR2A
POM121 PRKDC PRPF8 PRR12 PRRC2A PRRC2B PTBP1 PTPN11 PTPRS RAB35 RAD23B RAI1 RALGAPB RNF169 RPTOR SBF1 SEC16A SEC61A1 SELENON SENP3 SEPTIN9 SERPINH1 SFPQ SH3PXD2A SKI
SLC39A7 SLC4A2 SMARCD1 SMG5 SNRNP200 SP1 SPTAN1 SPTBN1 SRCAP SRRM2 STRN SUPT6H SZRD1 TAOK2 TBC1D16 TCF20 TEAD1 TIMP2 TLN1 TNPO1 TPM4 TRAPPC10 TRIM28 TRIO TRIP12
TRRAP TTYH3 U2AF2 UBAP2L UBE3C UBP1 UBQLN1 UBR4 UBTF UGGT1 UPF1 URB1 USP19 USP24 VPS13D WDR1 WDR26 WDR82 WNK1 XPOT YBX1 ZC3H7B ZDHHC5 ZFP91 ZNF592

Set: CREST syndrome
